decreased brain tyrosine 3-monooxygenase activity
Mus musculus, Mouse Genome Informatics, Mammalian Phenotype annotations of single-gene genotypes

reduction in the ability to catalyze the conversion of the amino acid L-tyrosine to L-3,4-dihydroxyphenylalanine in the brain

Identifier: MP:0020078
Synonyms: decreased brain tyrosine hydroxylase activity
Parent terms: is a decreased brain enzyme/coenzyme activity; is a abnormal brain tyrosine 3-monooxygenase activity; is a decreased tyrosine 3-monooxygenase activity

Genes whose perturbation gives this phenotype (2):
- Gch1 (GTP cyclohydrolase 1): Gch1<em1Ypt>/Gch1<em1Ypt> PMID:30742839
- Hprt1 (hypoxanthine phosphoribosyltransferase 1): Hprt1<b-m3>/Y PMID:7509865; Hprt1<b-m3>/Hprt1<b-m3> PMID:7509865
